# iridocorneal angle

Organism: Mus musculus
Source: Alliance of Genome Resources curated wild-type expression
Aspect: anatomical structure

Genes expressed here (2):
- Cyp1b1 (cytochrome P450, family 1, subfamily b, polypeptide 1): (TS28, immunohistochemistry) PMID:17325023
- Myoc (myocilin): (TS28, immunohistochemistry) PMID:14749932

Identifier: EMAPA:36747
Parent terms: part of eye anterior segment
